Organism: Homo sapiens
Source: Enrichr library Rare Diseases AutoRIF ARCHS4 Predictions
Set type: genes associated with a disease
Resource: https://amp.pharm.mssm.edu/geneshot/

Genes (200):
ABCC1, ACIN1, ACTN1, ACTR2, AFF1, AHNAK, ANKRD28, ANO6, ARAP1, ARFGEF2, ARHGEF2, ARHGEF6, ASXL1, ATP11B, ATP2A3, ATXN1L, ATXN2L, BAZ2A, BLTP2, BMP2K, BTK, C11orf21, C1RL, CAT, CCND3,
CERS2, CHPF2, CHST11, CLASRP, CNOT1, CPSF7, CTDSP1, DENND3, DIAPH1, DNM2, DOCK11, DOCK2, DOCK8, EHBP1L1, EIF4G1, ELF1, ELF4, ELK3, EML3, ESYT1, ESYT2, ETS2, FAM120A, FBRS, FERMT3,
FLII, FMNL1, FURIN, GAK, GANAB, GATAD2A, GCN1, GNAI2, GP1BA, GRK2, H6PD, HDAC7, HHEX, HIRA, HNRNPUL1, HTT, HUWE1, IGF2R, IKZF1, IQGAP2, IRAK3, ISY1-RAB43, KDM2A, KDM3B, KDM5C,
KHNYN, KLF13, LASP1, LIMS1, LPCAT2, LRP10, LRRFIP1, LYN, MACROH2A1, MAN2A2, MAP3K3, MAPK14, MAPKAPK2, MAX, MBNL1, MCL1, MED12, MED13L, MOGS, MPP1, MSN, MTPN, MYH9, MYO9B, NBEAL2,
NCKAP1L, NCOA4, NFE2, NOP9, NOTCH2, NPLOC4, NUP153, NUP210, NUP98, P2RX1, PACS1, PACSIN2, PARP4, PBX2, PCGF5, PHRF1, PICALM, PIEZO1, PIK3CG, PLCB2, POM121, PPM1F, PPP6R1, PRMT2IP, PRPF8,
PRRC2A, PTBP3, PTGS1, PTPN18, PYGL, RAB37, RFLNB, RGS18, RIN3, RNF169, RNF213, RP11-488L18.4, RP11-632K20.7, RRBP1, RREB1, RUFY1, RUNX1, SEC16A, SELP, SF1, SH2B3, SLC12A6, SLC38A10, SMCR8, SMG1,
SNTB1, SP1, SPN, SRCAP, SRRM2, STAT5B, STAT6, STIM1, STK40, STOM, STRN, STXBP2, SUN2, SUPT6H, SYK, SZRD1, TAGLN2, TAL1, TBC1D2B, TEP1, TGFB1, TGFBR2, TGOLN2, TLN1, TMBIM1,
TMEM140, TRAPPC10, TRIM25, TRIP12, TRRAP, TTC7A, TYK2, UBA7, UBN1, UBR4, UGGT1, UNC13D, UPF1, USP24, UTRN, VCL, WDR1, WDR26, WDR81, WDTC1, WIPF1, XK, ZDHHC5, ZNF592, ZYX

Gene list: Congenital amegakaryocytic thrombocytopenia
